# positive regulation of metaphase/anaphase transition of meiosis I

Organism: Canis lupus familiaris
Source: Gene Ontology annotations
Aspect: biological process
Evidence codes: IEA electronic annotation

Any process that activates or increases the frequency, rate or extent of metaphase/anaphase transition of meiosis I.

Genes annotated directly (1):
- MAPK15 (mitogen-activated protein kinase 15): involved in, IEA

Identifier: GO:1905188
Synonyms: positive regulation of meiosis I metaphase/anaphase transition
Parent terms: is a positive regulation of metaphase/anaphase transition of meiotic cell cycle; is a regulation of metaphase/anaphase transition of meiosis I
Regulates: positively regulates metaphase/anaphase transition of meiosis I
